GO term: cGMP metabolic process
Species: Homo sapiens
Database: Gene Ontology annotations
Description: The chemical reactions and pathways involving cyclic GMP, guanosine 3',5'-phosphate.
Identifier: GO:0046068
Synonyms: cGMP metabolism
Parent terms: is a purine ribonucleotide metabolic process; is a cyclic purine nucleotide metabolic process
Child terms with annotated genes: cGMP biosynthetic process (13); cGMP catabolic process (6)
Aspect: biological process
Evidence codes: IDA direct assay; IEA electronic annotation

Genes annotated directly (1):
- PDE9A (phosphodiesterase 9A): involved in, IDA PMID:9624146

Genes annotated directly: involved in, IEA (7):
ADNP, GUCA2B, GUCY2D, GUCY2F, NPPA, NPR2, RUNDC3A

Further genes annotated to more specific terms (14):
- EDNRB (endothelin receptor type B)
- GNAT1 (G protein subunit alpha transducin 1)
- GUCY1A1 (guanylate cyclase 1 soluble subunit alpha 1)
- GUCY1A2 (guanylate cyclase 1 soluble subunit alpha 2)
- GUCY1B1 (guanylate cyclase 1 soluble subunit beta 1)
- GUCY1B2 (guanylate cyclase 1 soluble subunit beta 2 (pseudogene))
- GUCY2C (guanylate cyclase 2C)
- NPPB (natriuretic peptide B)
- NPPC (natriuretic peptide C)
- NPR1 (natriuretic peptide receptor 1)
- PDE10A (phosphodiesterase 10A)
- PDE1A (phosphodiesterase 1A)
- PDE2A (phosphodiesterase 2A)
- PDE5A (phosphodiesterase 5A)
